# TEZAMPANEL ANHYDROUS

Organism: Homo sapiens
Source: DGIdb

Targets (4):
- GRIA1 (glutamate ionotropic receptor AMPA type subunit 1): inhibitor; GuideToPharmacology
- GRIA2 (glutamate ionotropic receptor AMPA type subunit 2): inhibitor; GuideToPharmacology
- GRIA3 (glutamate ionotropic receptor AMPA type subunit 3): inhibitor; GuideToPharmacology
- GRIA4 (glutamate ionotropic receptor AMPA type subunit 4): inhibitor; GuideToPharmacology
